Organism: Canis lupus familiaris
Source: Gene Ontology annotations
Aspect: biological process
Evidence codes: IBA biological aspect of ancestor; IEA electronic annotation

Genes annotated directly (1):
- GSTCD (glutathione S-transferase C-terminal domain containing): involved in, IBA; IEA

Genes annotated directly: involved in, IEA (4):
NFKBIZ, S100A9, SCN11A, THBS1

Further genes annotated to more specific terms (1):
TNF

GO term: chronic inflammatory response
Inflammation of prolonged duration (weeks or months) in which active inflammation, tissue destruction, and attempts at repair are proceeding simultaneously. Although it may follow acute inflammation, chronic inflammation frequently begins insidiously, as a low-grade, smoldering, often asymptomatic response.
Identifier: GO:0002544
Parent terms: is a inflammatory response
Child terms with annotated genes: chronic inflammatory response to antigenic stimulus (1)
